# Angiomyolipoma

Organism: Homo sapiens
Source: DisGeNET, all sources
Class: Neoplastic Process

Score 0.1 to 0.3 (3):
- MTOR (mechanistic target of rapamycin kinase)
- TSC1 (TSC complex subunit 1)
- TSC2 (TSC complex subunit 2)

Score below 0.1, mostly text-mined (50):
KIT, SLC12A3, TESC, MLANA, OGG1, VEGFD, IFNG, MDM2, PKD1, PMEL, RTL1, ABO, ACTB, ANXA6, BRAF, CD68, CDKN2A, CSPG4, CTNNB1, EGFR, IFIT1, IGF1, LGALS3, MEN1, MELTF,
MITF, NOTCH1, PLAU, PPARG, PSMC1, PTEN, PTHLH, RPS6, RPS6KB1, TP53, TYR, VEGFA, VIM, CDKL2, CHL1, SMUG1, CD274, NOX4, IGF2-AS, CCDC91, PDGFC, ARID1B, UBASH3B, H3P45, H3P10

UMLS: C0206633
